Organism: Mus musculus
Source: Gene Ontology annotations
Aspect: biological process
Evidence codes: IBA biological aspect of ancestor; IDA direct assay; IEA electronic annotation; IMP mutant phenotype; ISO sequence orthology; ISS sequence or structural similarity

Genes annotated directly (15):
- Aadat (aminoadipate aminotransferase): involved in, ISO
- Col6a1 (collagen, type VI, alpha 1): acts upstream of or within, IMP PMID:23437220
- Dld (dihydrolipoamide dehydrogenase): involved in, IBA; ISO
- Dlst (dihydrolipoamide S-succinyltransferase): involved in, ISS; ISO; IEA
- Got1 (glutamic-oxaloacetic transaminase 1, soluble): involved in, ISS
- Got2 (glutamatic-oxaloacetic transaminase 2, mitochondrial): involved in, ISS
- Gpt2 (glutamic pyruvate transaminase (alanine aminotransferase) 2): involved in, ISS; IEA; ISO
- Idh1 (isocitrate dehydrogenase 1 (NADP+), soluble): involved in, ISS; ISO; IEA
- Idh2 (isocitrate dehydrogenase 2 (NADP+), mitochondrial): involved in, ISS
- Kdg4 (alpha-ketoglutarate dehydrogenase subunit 4): involved in, IMP PMID:25165143; IMP PMID:36854377; IEA; IBA
- L2hgdh (L-2-hydroxyglutarate dehydrogenase): involved in, IEA; ISO
- Ogdh (oxoglutarate (alpha-ketoglutarate) dehydrogenase (lipoamide)): involved in, ISS; ISO; IEA
- Ogdhl (oxoglutarate dehydrogenase-like): involved in, ISO; IEA
- Phyh (phytanoyl-CoA hydroxylase): involved in, IEA; ISO
- Tat (tyrosine aminotransferase): involved in, IDA PMID:21153519; IEA; ISO

GO term: 2-oxoglutarate metabolic process
The chemical reactions and pathways involving oxoglutarate, the dianion of 2-oxoglutaric acid. It is a key constituent of the TCA cycle and a key intermediate in amino-acid metabolism.
Identifier: GO:0006103
Synonyms: 2-ketoglutarate metabolic process; 2-ketoglutarate metabolism; 2-oxoglutarate metabolism; alpha-ketoglutarate metabolic process; alpha-ketoglutarate metabolism; alpha-oxoglutarate metabolic process
Parent terms: is a dicarboxylic acid metabolic process
Child terms with annotated genes: 2-oxoglutarate decarboxylation to succinyl-CoA (3)
